# regulation of dense core granule exocytosis

Organism: Rattus norvegicus
Source: Gene Ontology annotations
Aspect: biological process
Evidence codes: ISO sequence orthology

Any process that modulates the frequency, rate or extent of dense core granule exocytosis.

Genes annotated directly (1):
- Baiap3 (BAI1-associated protein 3): involved in, ISO

Further genes annotated to more specific terms (6):
- Syt4 (synaptotagmin 4)
- Unc13b (unc-13 homolog B)
- P2rx7 (purinergic receptor P2X 7)
- Trim9 (tripartite motif-containing 9)
- Rab11b (RAB11B, member RAS oncogene family)
- Rab3a (RAB3A, member RAS oncogene family)

Identifier: GO:1905413
Synonyms: regulation of dense core vesicle exocytosis
Parent terms: is a regulation of calcium ion-dependent exocytosis
Regulates: regulates dense core granule exocytosis
Child terms with annotated genes: regulation of presynaptic dense core granule exocytosis (4); regulation of postsynaptic dense core vesicle exocytosis (1); negative regulation of dense core granule exocytosis (2); positive regulation of dense core granule exocytosis (1)
